GO term: regulation of T cell activation
Species: Canis lupus familiaris
Database: Gene Ontology annotations
Description: Any process that modulates the frequency, rate or extent of T cell activation.
Identifier: GO:0050863
Synonyms: regulation of T lymphocyte activation; regulation of T-cell activation; regulation of T-lymphocyte activation
Parent terms: is a regulation of lymphocyte activation
Regulates: regulates T cell activation
Child terms with annotated genes: regulation of T cell proliferation (84); regulation of T cell differentiation (65); regulation of alpha-beta T cell activation (49); regulation of gamma-delta T cell activation (1); negative regulation of T cell activation (63); positive regulation of T cell activation (118); regulation of T cell costimulation (1); regulation of T cell activation via T cell receptor contact with antigen bound to MHC molecule on antigen presenting cell (2)
Aspect: biological process
Evidence codes: IBA biological aspect of ancestor; IEA electronic annotation

Genes annotated directly (1):
- LAT (linker for activation of T cells): involved in, IBA; IEA

Genes annotated directly: involved in, IEA (6):
SIT1, CRTAM, CD4, SPN, JAK3, PAG1

Further genes annotated to more specific terms (177):
A0A8I3NB07, A0A8I3P4A1, A0A8I3P6S7, A0A8I3P6W8, A0A8I3PB96, A0A8I3PDV7, A0A8I3PTF6, A0A8I3PWS3, A0A8I3Q620, A0A8I3QCF9, A0A8I3QZI7, A0A8I3RXZ7, A0A8I3S0A6, A0A8I3S5W6, ABL1, AIF1, AMBRA1, ANXA1, AP3B1, ARG1, ASCL2, B2M, BCL6, BMI1, BMP4,
BRD2, BTLA, CARD11, CAV1, CBL, CCR2, CCR7, CD27, CD274, CD276, CD28, CD40LG, CD5, CD6, CD69, CD80, CD86, CEBPB, CSK, CTLA4, CTSG, DAPL1, DLA-DQA1, DLA-DRB1, DOCK8,
DUSP10, DUSP3, EBI3, EP300, FADD, FANCA, FBXO38, FGL1, FOXJ1, FOXN1, FOXO3, FOXP3, GATA3, GLI3, GLMN, HAVCR2, HLA-DMA, HLA-DMB, HLA-DOA, HLA-DQB2, HMGB1, HSPD1, HSPH1, ICOS, ICOSLG,
IGF2, IGFBP2, IHH, IL12A, IL12B, IL12RB1, IL15, IL18, IL1A, IL1B, IL2, IL21, IL23A, IL27, IL2RA, IL36B, IL4, IL4I1, IL6, IRF1, JAK2, KCNK18, KLHL22, LAG3, LAX1,
LCK, LEP, LGALS3, LGALS9, LOC106559612, LOC119868972, LOC119875990, LOC484314, LOC485809, LOC607055, LOC609523, LOXL3, MALT1, MAPK8IP1, NCK1, NCK2, NFKBIZ, NKAP, PCK1, PDCD1LG2, PLA2G2D, PLA2G2F, PLA2G5, PRDM1, PRELID1,
PRKAA1, PRKAR1A, PRKCZ, PRNP, PTPN22, PTPRC, PYCARD, RAC2, RAG1, RARA, RASAL3, RASGRP1, RC3H1, RC3H2, RHOH, SART1, SDC4, SIRPA, SLAMF1, SMAD7, SOCS5, SOX12, SOX4, STAT5A, TBX21,
TFRC, TGFB1, TGFBR2, TIGIT, TIPE2, TMEM131L, TNFRSF13C, TNFRSF14, TNFRSF1B, TNFRSF21, TNFSF14, TNFSF18, TNFSF4, TOX, VAV1, VSIG4, VSIR, VTCN1, XBP1, YWHAG, ZAP70, ZBTB16, ZBTB7B, ZMIZ1, ZNF683,
ZP3, ZP4
